intramolecular phosphotransferase activity
Bos taurus, Gene Ontology annotations

Catalysis of the transfer of a phosphate group from one position to another within a single molecule.

Identifier: GO:0016868
Synonyms: intramolecular transferase activity, phosphotransferases; phosphomutase activity; phosphotransferase activity, with regeneration of donors, apparently catalyzing intramolecular transfers
Parent terms: is a intramolecular transferase activity
Child terms with annotated genes: bisphosphoglycerate mutase activity (5); phosphoacetylglucosamine mutase activity (1); phosphoglucomutase activity (4); phosphomannomutase activity (3); phosphoglycerate mutase activity (5); phosphopentomutase activity (1)
Aspect: molecular function
Evidence codes: IEA electronic annotation

Genes annotated directly: enables, IEA (10):
BPGM, PGM2L1, PGM5, PGAM2, E1B959, LOC112447087, PGM3, PGM1, PGAM1, PGM2

Further genes annotated to more specific terms (3):
LOC782057 PMM1 PMM2
